Organism: Homo sapiens
Source: miEAA, NPInter mature

microRNAs (4):
- hsa-miR-31-5p
- hsa-miR-346
- hsa-miR-335-3p
- hsa-miR-744-3p

microRNA set: NONHSAG004738
